Organism: Homo sapiens
Source: Harmonizome dataset CCLE Cell Line Gene CNV Profiles
Set type: cell line
Association: gene-cell line associations by copy number variation of gene across cell lines
Measurement: copy number variation by microarray

High copy number (1005):
PCDHAC2, PCDHAC1, PCDHA11, PCDHA12, PCDHA13, TRMT2B, SLC16A7, GUSBP1, EPSTI1, CDH12, ANKRD7, LSM8, PCDHA10, PCDHA8, PCDHA9, PCDHA2, PCDHA3, PCDHA1, PCDHA6, PCDHA7, PCDHA4, PCDHA5, LRIG3, NEK3, ELSPBP1,
NEK5, BSPH1, SDC2, F2, ZNF221, ZNF226, MIR648, MIR5704, ZNF155, ZNF284, ZNF222, ZNF223, KCNH3, MCRS1, FAM186B, PRPF40B, LOC100335030, ZNF234, BCDIN3D-AS1, BCDIN3D, NCKAP5L, DNAJC13, PEX26, LOC100379224, ZNF225,
ZNF224, ZNF45, LOC100505715, ZNF404, ACP3, C22orf42, PART1, CTTNBP2, PMCHL1, FLJ41941, CYTOR, COL6A5, APOL3, LOC157273, LOC283332, FAIM2, ASTE1, PIK3R4, COL6A6, NUDT16, LOC339874, NUDT16L2P, NEK11, ZNF230, TMBIM6,
TUBA1C, TUBA1A, SPATS2, TUBA1B, DNAJC22, TROAP, C1QL4, ETHE1, ZNF428, SRRM5, ZNF575, ZNF576, CADM4, IRGC, ZNF283, PLAUR, IRGQ, PINLYP, XRCC1, TUBA8, LARP4, LYPD3, PHLDB3, ATP2C1, MIR4660,
RPA4, MRPL3, SNORA58, ERI1, TEX101, PPP1R3B, CXCL17, CNFN, LIPE, CIC, PAFAH1B3, MEGF8, TMEM145, PRR19, PRG1, CD177, CYP2A13, B9D2, EXOSC5, TMEM91, CYP2F1, ZNF233, TNKS, MEIS1-AS3, MIR4778,
CERS5, COX14, GPD1, SMARCD1, ASIC1, AQP2, AQP6, AQP5, RACGAP1, LMBR1L, DHH, CYP2G1P, DEPDC1B, PSG2, INHBC, PSG7, RHEBL1, KMT2D, CACNB3, PRPH, KCNN4, SMG9, LYPD5, MIR1293, LIMA1,
FAM186A, ZNF227, TMPRSS12, ATF1, DIP2B, ZNF180, SORCS2, PSG9, ZNF112, ZNF235, MFHAS1, GSK3A, ERF, ZNF526, DEDD2, GRIK5, ZNF574, MIR4323, LOC100505622, B3GNT8, BCKDHA, ERICH4, DMAC2, POU2F2, CEACAM7,
CEACAM1, CEACAM8, AXL, HNRNPUL1, CCDC97, TGFB1, CYP2S1, DNAAF10, PNO1, PSG11, RNF180, ARHGAP9, INHBE, GLI1, DDIT3, MARS1, ZNF229, CYP2B6, FKBP11, RND1, DRC2, PRKAG1, WNT1, WNT10B, DDX23,
DDN, ARF3, MIR4701, ADCY6, SPMIP11, FMNL3, PSG6, CEACAM20, PDE4D, RABAC1, ATP1A3, LYPD4, DMRTC2, ARHGEF1, RPS19, CD79A, TMT1A, TFEC, PSG3, MIA-RAB4B, RAB4B-EGLN2, EGLN2, RAB4B, MIA, CEACAM5,
CEACAM3, CEACAM21, CEACAM4, BMP10, ARHGAP25, NR4A2, PROKR1, NFU1, LOC100133920, SNORA36C, GFPT1, C1D, CNRIP1, PLEK, PPP3R1, FBXO48, HTR1A, PSG1, NUMBL, COQ8B, ATP23, ETAA1, MBD6, DCTN2, LOC100506844,
ACKR4, UBA5, NPHP3, ITPKC, ACTMAP, SNRPA, CEACAM22P, NPHP3-AS1, TOPBP1, CDV3, BFSP2, PRDM9, TF, CYP2A6, LOC100144595, PSG4, IGSF23, GPD2, RPRM, GKN2, LOC284344, DIMT1, MIR3126, LRRC70, SRPRB,
ANTXR1, SNRNP27, COL6A4P2, LINC00309, LOC644838, YY1AP1, MARCHF7, CD302, CCNT1, SNORA2B, SNORA2C, KANSL2, SNORA2A, MIR1291, SERTAD2, LOC339807, DYSF, ZNF638, RELB, APOC4-APOC2, APOC4, APOC1P1, APOC2, CLPTM1, ANKAR,
CYP2B7P, AAK1, CEACAM6, KCNJ3, MIR4531, TGFA, PSG5, ACTR2, SLC1A4, LOC400958, CEP68, PCAT19, WDSUB1, TMEM17, CYP26B1, MXD1, ASPRV1, GKN1, C3orf36, ANKRD53, CD207, OR7E91P, TEX261, CLEC4F, FIGLA,
ATP6V1B1, INPP1, NEMP2, GLS, MFSD6, IPO11, RAB6B, UGP2, OSGEPL1, ORMDL1, KIF2A, PMS1, KCNJ14, GRWD1, GRIN2D, VPS54, ASNSD1, DBIL5P2, MDH1, SLC40A1, LOC100132215, OTX1, APOC1, LGALSL, MIR4434,
AFTPH, VAX2, LALBA, OR8S1, STAT1, WDPCP, CTDSP2, MIR26A2, PVR, ERMN, ACVR1C, ANP32D, LYLDT1, PLEKHM2, TBR1, PSMD14, RAB1A, MIR4785, NABP1, GMCL1, STAT4, USP18, SLCO2A1, SPRED2, BAZ2B,
SLC4A10, PSG8, AMOTL2, ZNF408, B3GALT1, ANAPC13, MIR4788, APOE, KY, CEP63, DPP4, GCG, IFIH1, FAP, GCA, SMIM15, AVIL, TSFM, APLF, ARHGAP1, MPHOSPH10, BLVRB, PAIP2B, HIBCH, CEACAM19,
ERCC8, CEACAM16, CYTIP, GALNT5, AKAP19, ACVR1, MEIS1, CYP2A7, WDR75, TANC1, ADD2, CAVIN2, TANK, PCGEM1, PCYOX1, SNRPG, TIMCC, FAM161A, CCT4, TIA1, MIR5192, B3GNT2, MSTN, EHBP1, NAB1,
GLOD4, ZNF641, TOMM40, NECTIN2, COL3A1, ANXA4, MIR3606, MIR1245A, MIR1245B, SERTAD3, KIF5A, H1-7, CYP27B1, METTL1, EEF1AKMT3, KCNH7, BCAM, CBLC, BCL3, LINC03122, COMMD1, PLA2R1, RYK, CCDC148-AS1, PCBP1,
TMEFF2, VRK2, PCBP1-AS1, MYO1B, LTBP4, PCCB, DAPL1, GREM2, GALNT13, XIRP2, SCN7A, SERTAD1, HIPK4, PRX, DIRC1, PLD3, NAALADL2-AS3, MIR3129, PIP4K2C, PEX13, CCDC184, OR10AD1, BCL11A, KLHL41, BBS5,
FASTKD1, XPO1, UPP2, CCDC148, CNTN5, KBTBD3, AASDHPPT, C2orf42, DEMA1, LOC339803, SANBR, MSL2, SHKBP1, MIR217, MIR216A, EFEMP1, FANCL, FMN2, MIR4432, RPS27A, MTIF2, PRORSD1P, SNORA70B, CERS6, CLHC1,
MIR4774, FIGN, PKP4, C19orf47, MIR641, CCNP, TTC9B, STAG1, RBMS1, ITGB6, DTX3, B4GALNT1, ARHGEF25, SLC26A10P, OS9, TSPAN31, MARCHF9, CDK4, AGAP2, AGAP2-AS1, SOX14, PUS10, ASB8, PFKM, REL-DT,
REL, PAPOLG, CFAP36, PPP4R3B, A4GNT, CFAP210, PHOSPHO2, PPIG, ZSWIM6, CERS6-AS1, TTC21B-AS1, LOC100506124, TTC21B, SCN1A, DHRS9, LINC01122, CCDC85A, PCED1B-AS1, PCED1B, TFPI, BCYRN1, LINC01816, IL20RB, MSANTD4, AHSA2P,
AKT2, MIR216B, FOXL2NB, FOXL2, NME9, PRR23B, PRR23C, PRR23A, RTN4, STK39, RAB3C, ECT2, SPATA16, PNPT1, NCEH1, COL5A2, EPHB1, MIR4698, MAP3K10, DBR1, ARMC8, CLDN18, EXOC6B, LINC02877, SPC25,
NOSTRIN, RPS6KA2, G6PC2, DZIP1L, SLC35G2, NCK1, GRB14, SPTBN4, ABCB11, NDUFAF2, PISRT1, SCN3A, MIR4789, PPP2R3A, USP34, MRAS, BPESC1, LOC100289650, CSRNP3, NAGK, TMEM212, GHSR, TNFSF10, GALNT3, ZBTB18,
DESI2, SLC38A4, MIR561, ARHGEF26, SLC38A11, FBL, MIR3123, CALCRL, LRP2, KLHL23, PHOSPHO2-KLHL23, CARD18, SNORA70F, SCN9A, PLD1, GRIA4, NMNAT3, LINC01347, RBP1, RBP2, ADSS2, P2RY1, ZSWIM2, CASP4, CASP1,
CARD16, ESYT3, FAIM, CEP70, PSG10P, PELI1, DHX36, CARD17P, RAP2B, MAP1LC3C, SENP1, TMEM106C, AMIGO2, GPR149, ARHGEF26-AS1, FH, ZNF546, PSMC4, ZNF780A, ZNF780B, FBXO27, LGALS14, CLC, LEUTX, DYRK1B,
SSB, METTL5, RPL22L1, EIF5A2, PXYLP1, SLC25A36, EXO1, MRPS22, EML6, COPB2, TRIM42, LGALS17A, SUPT5H, DLL3, TIMM50, LOC100129935, LGALS13, EID2B, EID2, SELENOV, AP1B1P1, KCNMB3, SLC5A1, CASP12, PIK3CB,
CASP5, SLC38A1, LINC01124, SP5, MME, SCAF11, LGALS16, SPMIP3, CAV2, CAV1, COL2A1, CATSPERE, MIR4677, SLC38A2, CFTR, SCN2A, ST7-OT3, UBR3, ST7-AS2, TES, ASZ1, MIR569, RPAP3, ENDOU, SLC48A1,
PLD5, WNT2, SPSB4, PLEKHG2, RPS16, RAPGEF3, HDAC7, CHML, OPN3, ACP7, FAM171B, PAK4, GARIN6, GORASP2, GAD1, ZMAT3, LOC100507537, WDR64, VDR, GULP1, HNRNPU, COX20, DDI1, KMO, XRN1,
LOC339529, KIF26B, DRC8, TBL1XR1, SLC33A1, HAS2-AS1, HAS2, SLC2A2, TNIK, SYCN, NCCRP1, KCNAB1-AS2, DIAPH2, DCAF17, METTL8, IFNL2, SSR3, TLK1, SHOX2, KCNAB1-AS1, RSRC1, MYO3B, OR2T5, ZNF669, LINC02897,
ZNF670, FNDC3B, ZFAT-AS1, RNF7, LINC01014, COBLL1, GRK7, ATP1B3, TRPC1, KCNAB1, PAQR9, LOC100507389, RFPL2, SLC5A4, GMFG, LRFN1, PLCH1, SDCCAG8, ZBTB38, CYBRD1, GMPS, ST7-AS1, ST7-OT4, DIPK2A, MIR4530,
ZFP36, SLC7A14, MED29, PAF1, SAMD4B, MFSD1, LXN, RASA2, ARHGAP11B, RARRES1, GFM1, LOC643733, TIPARP-AS1, TIPARP, OR2L5, OR2L1P, MLF1, GGT3P, OR2AK2, SERPINI2, OR2B11, NLRP3, ZNF496, VN1R5, ITGAV,
LINC00578, LOC100289361, OR2C3, GCSAML-AS1, OR2G3, OR2W5, GCSAML, OR2G2, CHRNA1, CHST2, U2SURP, IFNL1, CAPZA2, KCNMB2, SLITRK3, GK5, PLS1, RFPL3S, RFPL3, RTCB, LOC339666, RGS7, BPIFC, IFNL3, LOC255654,
MIR4693, MIR3916, LINC01341, CLDN11, ST7, FCGBP, TRIM58, OR1C1, OR11L1, OR2W3, OR14A16, ZNF695, PA2G4P4, LINC00886, OR6F1, OR2L2, OR13G1, OR2L3, SLC25A12, DYNC1I2, OR2M5, OR2M2, OR2M4, OR2M3, OR2T33,
OR2M7, OR14C36, OR2T12, OR2M1P, OR2T4, SLC66A1LP, MIR30D, MIR30B, PTX3, PDCD10, ZBBX, CWC22, TAF5L, URB2, ABCB10, LOC286094, TFDP2, WIPF1, ZFAT, CCN4, NDRG1, ATR, EGLN3, SLC9A9-AS1, SKIL,
METAP1D, CLSTN2, MIR4437, OR2G6, SCCPDH, TFB2M, PCOLCE2, ZNF124, ZNF670-ZNF695, PRKCI, LRRC77P, OR2T8, OR2L8, RAPGEF4-AS1, OR2T3, CCNL1, LINC00881, LINC00880, ST3GAL1, OR2T6, WDR49, MIR1258, ACTA1, NUP133, VEPH1,
PDGFD, OR2T1, MIR933, ATP5MC3, GPR155, MAP10, NTPCR, HAT1, MIR551B, SPHAR, NEUROD1, DLX1, DLX2, ITGA4, BCHE, TSNAX, EAPP, CHN1, CNST, EGLN1, MET, SPTSSA, AHCTF1, GPR160, SAMD7,
LOC100128164, SEC62, LRRIQ4, OTOL1, NUP35, DUSP19, ITGA6, DISC2, SERPINI1, PDK1, GOLIM4, LY75, MISO1, SIPA1L2, PPP1R1C, LEKR1, TRIM59, LY75-CD302, RNF187, LNPK, ITPRID2, SCRN3, CIRSR, SP9, LINC01305,
AKT3, BAZ1A, RAB4A, TMEM108, LOC340357, SP3, DNAJC10, EVX2, FRZB, SNRPD2P2, LINC00582, CFL2, PHC3, EXOC8, SPRTN, ATF2, FKBP7, PJVK, PRKRA, NCKAP1, TTN, TTN-AS1, CCDC141, LRRC34, LRRC31,
PDE1A, OR2L13, MIR3926-2, MIR3926-1, LONRF1, DLC1, DISP1, ARL14, HOXD13, KPNA4, SCARNA7, MIR3919, IQCJ, C3orf80, IFT80, MIR15B, MIR16-2, SMC4, DUSP5P1, LINC01116, MIR1246, SPTSSB, RHOU, IGBP1P1, B3GALNT1,
PPM1L, OLA1, TTC13, ARV1, LRCH1

Low copy number (771):
ARL6IP5, TMTC1, UBA3, MMP16, SF3A2, ROBO2, LMOD3, GXYLT2, SHQ1, SGCD, LINC00870, PROK2, GPR27, MIR1284, SAXO5, ZNF358, MCOLN1, LINC00208, OR4F21, EBLN2, SPATA6, DEFB134, PEX11G, SNN, PPP4R2,
ACAD11, NPHP3-ACAD11, NEIL2, DEFB135, FAM167A-AS1, HSPG2, DEFA3, REREP3, OR4N3P, GDAP2, POU4F3, PDZRN3, B2M, EIF4E3, MIR570, LOC100287015, MIR4659A, GS1-24F4.2, MIR4659B, DEFA5, DEFB136, NRIP1, GATA4, ZNF521, DEFB1,
JHY, C5orf46, SCGB3A2, SPINK14, SPINK7, SPINK6, HTR4, FBXO38, RYBP, FRMD4B, RNF145, LOC285629, UBLCP1, LARS1, SLU7, MIR3142, PTTG1, ZBED8, C1QTNF2, MIR146A, ADRA1B, FABP6, RBM27, GPR151, TCERG1,
PPP2R2B-IT1, ELOVL7, HAVCR1, LSM11, HAVCR2, TIMD4, THG1L, CLINT1, C5orf52, GARIN3, MED7, PPP1R2B, MARCO, CHST9, CHEK2P2, PNPLA6, AGPAT5, CTSB, SPINK1, JAKMIP2, GABRA6, NIPAL4, LOC285626, IL12B, CCNJL,
TTC1, GRXCR2, SOX30, FNDC9, ZNF592, HSPA13, RBM11, DEFA6, FDFT1, BLK, DEFA4, PRELID2, LNX1, DEFA10P, XKR5, STK32A, SPINK9, JAKMIP2-AS1, GABRB2, DNAJA3, HMOX2, VASN, CORO7, NAGPA-AS1, NAGPA,
ALG1, EEF2KMT, C16orf89, NUDCD2, CCNG1, SEC14L5, OR4N4, PWWP2A, LOC285627, ANKRD20A11P, C1orf115, CYFIP2, ITK, NOL10, MITF, ARID2, SAMSN1-AS1, LOC388813, LIPI, APOD, ZNF213, ZNF205, ZNF205-AS1, MIR103A1, RARS1,
FBLL1, PANK3, MIR103B1, MIR378E, SMAD5-AS1, LOC389332, VTRNA2-1, SMAD5, CXCL14, DCANP1, TIFAB, MACROH2A1, LINC02900, C5orf58, GOLGA6L6, GOLGA8CP, DNAAF8, SMIM22, SEPTIN12, ZNF500, CDIP1, C16orf96, NMRAL1, UBN1, ROGDI,
LINC01366, GLIS2, CORO7-PAM16, PAM16, HMMR, LOC100507501, TFAP4, MIR3912, MAT2B, PLAC8L1, SPDL1, ABCC13, MAGI2, C5orf24, CAMLG, DDX46, SEC24A, XTBD1, SAR1B, GABRA1, DEFA1, DEFA1B, DEFT1P, DEFT1P2, MIR1324,
LINC00960, FRG2C, GABRG2, OR1F2P, ZNF200, OR1F1, ZNF75A, ZNF263, LINC00921, TIGD7, MIR218-2, TGFBI, IL9, LECT2, SLC25A48, NEUROG1, PITX1, MIR3156-3, SPINK5, DPYSL3, MGRN1, NUDT16L1, UBALD1, ANKS3, MIR3661,
NBEAP1, FGF18, NPM1, SAMSN1, ATP10B, KCNMB1, FOXI1, FOXP1, COL23A1, CATSPER3, MIR4461, TXNDC15, PCBD2, UBE2B, CDKL3, POTED, SKP1, SPATA31J1, MEFV, OR2C1, ZNF174, MTRNR2L4, ZSCAN32, IFT38, C16orf90,
NLRC3, CBY3, LOC646214, LINC01193, LUZP2, KBTBD11, LOC340074, TCF7, ST8SIA1, SPINK13, SLX4, TLX3, ADCY9, CANX, MAML1, LTC4S, MGAT4B, MIR1229, TBC1D9B, SCGB3A1, MAPK9, WWC1, MARCHF8, SH3RF2, CNOT6,
ADAM19, MIR340, KSR1, NAA60, ZNF597, EBF1, HERC2P3, RANBP17, RUFY1, MUC4, MIR4634, SFXN1, DRD1, TRPC7, CLN8, MIR596, DUSP1, RPL26L1, LOC100268168, ANKRD62P1-PARP4P3, RNPEP, ELF3, GLYR1, PPP2CA, CDHR2,
GPRIN1, RNF44, SNCB, MIR4281, LOC100507387, RMND5B, NHP2, N4BP3, GMCL2, FAM153CP, PROP1, SRL, KIAA1191, ARL10, HIGD2A, NOP16, MRNIP, SQSTM1, FLT4, CXADRP2, TIMM17A, MIR585, OR2Y1, GABRP, RNF130,
HNRNPH1, CPEB4, JADE2, LRRC37A4P, MIR3936HG, KGD4, CDK7, CCDC125, CENPH, CCNB1, TAF9, SLC30A5, MSX2, NKX2-5, MCCC2, ZNF454, ZNF879, ZNF354C, CREBRF, SNORA74B, FBXO25, DOK3, DDX41, TMED9, B4GALT7,
PDLIM7, FAM193B, DBN1, PRR7, PFN3, F12, FBXL21P, LCP2, MGAT1, HEIH, LINC00847, ZFP62, ATG13, PRR7-AS1, GRK6, BOD1, FBXW11, ZNF596, PPL, FAF2, CLTB, BDP1, SIMC1, BTNL9, EDNRB,
C5orf47, NSG2, CNTN3, C5orf15, MARVELD2, RAD17, HSFY1P1, AACSP1, BNIP1, C1orf94, FLJ16171, MIR4638, ANGPT2, SLC34A1, FGFR4, ERGIC1, CECR2, ATP6V1E1, CPLX2, CCT8L2, ATP6V0E1, EIF4E1B, MIR3198-1, HARBI1, LOC285593,
STC2, LOC643201, OR4M2, PHYKPL, HNRNPAB, MMAA, C4orf51, LMOD1, GFPT2, ANK1, NEURL1B, CD180, HSPA4, GDF9, SHROOM1, ZCCHC10, UQCRQ, SOWAHA, LEAP2, IL4, SEPTIN8, CCNI2, IL13, VDAC1, MIR1289-2,
GPR52, OR2V1, GYPA, CECR3, HDHD5-AS1, TRIM41, TMEM121B, CLK4, ZNF354A, ZFP2, ZNF354B, ROBO1, DLGAP2, RAB24, MXD3, PRELID1, LMAN2, RGS14, LOC202181, ZNF346, MICAL3, BID, NOAZFP, IL15, HHIP-AS1,
HHIP, TRIM52, UIMC1, SH3PXD2B, UBTD2, EFCAB9, DNASE1, ABCE1, ICE2, HK3, AFF4, PCDH18, SLC22A5, IL5, KIF3A, RAD50, TSPAN17, LINC01095, LSM6, ADA2, IL17RA, CECR7, GRM6, ADAMTS2, ARHGEF10,
TRIM7, ORM2, ELMOD2, UCP1, CLGN, LOC100289673, RPL23AP53, OTUD4, MIR4273, HDHD5, OR2V2, POU4F2, IRF1, SMARCA5, GUSBP5, THOC3, GLIDR, TPTEP1, ERBB2, SCOC-AS1, SCOC, BCL2L13, TBC1D9, UNC5A, LINC00616,
SLC7A11-AS1, ANAPC10, TRAP1, NOCT, FAM95C, LOC339622, SMAD1, GAB4, SETD7, NBPF22P, ANKRD50, LINC01023, MIR548F3, MIS18BP1, USP38, FAT4, MIR2054, RASGEF1C, SLC7A11, FANCM, ALG10B, ALDH1B1, IGFBPL1, SLC25A46, ANKRD40,
ABCD2, REDIC1, MCPH1, TTC29, GYPE, CARINH, TMEM232, NUDT6, FGF2, RAB33B, CCNH, SNORD138, COX7C, EPB41L4A-AS1, SNORA13, MIR4272, SCUBE1, STARD4, TSLP, MIR583, CETN4P, IL21, BBS12, IL2, INSYN2B,
BBS7, SPRY1, LINC01091, LINC01554, SPATA9, RFESD, GPR150, RHOBTB3, ARSK, GLRX, KIF21A, LUC7L3, NF1P2, MGARP, NDUFC1, MIR3136, TMEM161B-DT, MIR4280, NREP-AS1, NSD1, PCSK1, MAN2A1, MIR9-2, MIR9-2HG, BLTP1,
LINC00992, ANKRD18A, RNU6-33P, RNU6-34P, ACSF2, CHAD, RSAD1, SPATA20, CACNA1G-AS1, EPN3, MYCBPAP, MRPL27, EME1, LRRC59, LIX1, SKIC3, ERAP1, FSTL4, GOLGA8DP, FREM3, SHISA9, TMF1, D21S2088E, FAM170A, RGMB-AS1,
RGMB, CREBBP, KBTBD8, MIR3660, CAMK4, NREP, RNF150, ADAD1, LOC100289230, SPOCK1, SNORD96A, LNPEP, TOB1-AS1, WFIKKN2, TOB1, ELF2, FAM81B, RIOK2, SREK1, HRH2, XYLT2, ABCC3, PRMT9, EDNRA, SDHAP2,
ERAP2, RASA1, TMEM161B, SEMA6A, WDR36, CETN3, KCNIP1, CHD1, LINC00499, C4orf33, HSPA4L, PLK4, INTU, SLC25A31, CAST, RERG, TMEM184C, MIR548T, JADE1, XKR3, MAB21L2, SLC10A7, LOC642423, MIR4799, MBLAC2,
POLR3G, APOBEC3A, MFSD8, ABHD18, PCDH10, FAM167A, CPNE8, MAGI1-AS1, DUX4L7, MIR2277, NR2F1, CACNA1G, MEF2C, GLIS3, LINC00308, DTWD2, ARRDC3-AS1, ARRDC3, HSD17B4, LYSMD3, GAB1, NME2, NME1, NME1-NME2, SPAG9,
UTP18, LOC727924, SNORD95, LOC340017, NPY2R, EOGT, BASP1-AS1, ARHGEF3, DOCK2, PLRG1, FGA, FGG, NR2F1-AS1, SLC25A26, ZNF827, PGRMC2, EPB41L4A, RACK1, LOC100505841, PRR16, MAP9, FER, SNORD73A, MIR3688-1, MIR3688-2,
NAF1, PRSS48, LOX, SRFBP1, SFRP2, TLR2, RNF175, GRIA2, LOC642366, ISL1, LARP1B, FGB, LRAT, RBM46, MBTD1, TSIX, GLRB, XIST, PDGFC, C4orf46, ETFDH, PPID, ZNF474, RXFP1, POU5F2,
RPS3A, SH3D19, STARD4-AS1, PJA2, MAML3, TDO2, ASIC5, GUCY1B1, TMEM144, PABPC4L, FAM226A, FAM226B, NAP1L6P, NAP1L2, PABPC1L2B, PABPC1L2A, CHIC1, MAP2K4P1, FTX, ZCCHC13, MIR374A, MIR374C, MIR421, MIR374B, MIR545,
ANXA2P1, AFG2A, PARP8, GASK1B, RAPGEF2, TIGD4, FTMT, FNIP2, CDX4, ARL6IP6, TKTL2, JPX, SLC16A2, TMA16, FAM86DP, PURPL, MND1, TRIM2, SLF1, STK10, SCLT1

Set: NCIH2342
disease: adenocarcinoma; non-small cell lung cancer (Cell Line Ontology, CLO_0008073)
